PMC5987482-12864 2018 4810 MOESM5 ESM.xlsx-comb Iso1 up-Unnamed 1
Homo sapiens, Enrichr library Rummagene signatures

Study: PMC5987482
Set type: gene sets mined from supplementary tables of open-access papers
Resource: https://rummagene.com/

Labelled up (770):
AAAS, AATF, ABHD17A, ABHD18, ABHD2, ACOT1, ACOT2, ACTG1, ACTN1, ADCK1, ADH5, ADORA1, ADSL, AFG1L, AFMID, AGAP1, AK7, AKR1B1, AKT1S1, ALDH7A1, ALG5, ALG8, ANKRD1, ANP32E, ANXA2,
ANXA2P2, ANXA3, ANXA5, AP4S1, APOBEC3B, APOBEC3D, APOBEC3F, APOBEC3G, APOBEC3H, ARF4, ARFGAP2, ARG2, ARHGEF40, ARL4A, ARPC3, ARSJ, ARTN, ARV1, ASB3, ASRGL1, ATAD3A, ATAD3B, ATAD3C, ATP5MC1, ATP5MF,
ATP6V0D1, ATP6V1C1, ATP6V1D, ATP6V1H, ATPSCKMT, AZIN1, BAG2, BAIAP2, BCAS2, BCAT2, BDKRB2, BLOC1S2, BORCS8-MEF2B, BRI3BP, BRIX1, BRK1, BRMS1, BTD, BUB3, BUD23, BUD31, BZW2, CABP4, CALD1, CAMKK1,
CASP6, CASP7, CASP8, CCDC127, CCDC134, CCDC71, CCHCR1, CCN1, CCNB1, CCNH, CCT5, CD36, CD44, CD99, CDC123, CDC42BPB, CDC6, CDCA3, CDCA5, CDCA8, CDKN2C, CDO1, CDR2L, CEACAM21, CENPL,
CENPM, CEPT1, CERS1, CFL2, CHAC2, CHCHD7, CHID1, CHM, CHORDC1, CHURC1-FNTB, CIBAR1, CINP, CKAP2L, CLGN, CLK4, CLMN, CLNS1A, CLU, CMPK1, CNFN, CNIH1, CNN2, CNPY2, CNTNAP3, CNTNAP3B,
CNTNAP3C, COA8, COMMD4, COMMD9, COPG1, COPS5, COPS8, COQ10B, COX8A, CR1, CR1L, CRABP1, CRABP2, CRIPT, CRTAM, CRYZ, CSDC2, CSDE1, CSNK2B, CSRP1, CSTB, CTDSP2, CTSA, CUTA, CYB561D1,
DAD1, DARS2, DBNDD2, DCAF13, DCPH1, DDIAS, DDIT3, DDOST, DDT, DDTL, DDX24, DDX47, DDX49, DENND2A, DERL2, DFFA, DGKA, DGKQ, DHRS2, DHRS7, DHX8, DLD, DMKN, DMRT1, DNAAF10,
DNAJB6, DNAJC30, DPF2, DPYD, DSTN, DTD2, DUS2, DUSP14, DYNC1LI1, DYNLT3, EAF2, EAPP, ECHS1, EDEM2, EDIL3, EIF1, EIF1B, EIF2D, EIF2S1, EIF3D, EIF3H, EIF3I, EIF3L, EIF3M, EIF4E2,
ELMOD2, ELOF1, ELP4, EMC7, EMC9, EML2, EMP3, EPHX1, ERCC8, ERP29, ESD, ETV4, EXOC6, EXOSC1, EXOSC9, F2RL3, FAAP24, FABP6, FAH, FAM149B1, FANCL, FASTKD3, FASTKD5, FBXL12, FBXO3,
FCGBP, FGF20, FIBIN, FIG4, FKBP2, FKBPL, FLNB, FNTA, FNTB, FTL, FXYD5, G3BP2, GADD45B, GBA1, GEMIN2, GEMIN7, GLIPR1, GMFB, GNG11, GNG5, GNG5B, GNRH1, GPATCH2L, GPATCH4, GPHRA,
GPHRB, GPN3, GPR75-ASB3, GPX8, GREP1, GSTT2, GSTT2B, GSTZ1, GTF2A2, GTF2B, GTF2F1, GTF3C6, GTSE1, HACL1, HADHA, HADHB, HDAC1, HDAC8, HDGFL2, HEATR6, HEXA, HLA-DQA1, HLA-DQA2, HLA-DRB1, HLA-DRB3,
HLA-DRB4, HLA-DRB5, HMGB3, HMGN2, HMOX1, HNMT, HNRNPH2, HSCB, HSD17B11, HSPA8, HSPB1, HTT, HYAL4, HYKK, IAPP, IDH3G, IFITM1, IFITM2, IFITM3, IFRD2, IGBP1, IGBP1C, IGFBP3, IGSF1, IKZF5,
IMP4, IMPDH2, IPO4, IQGAP3, IRAK2, IRF3, ISY1, ISY1-RAB43, ITGB5, ITPA, IYD, JKAMP, JMJD6, KATNA1, KATNBL1, KBTBD3, KCNH6, KCTD6, KIF23, KIN, KLHL28, KLHL4, KMT5C, KNSTRN, KPNA2,
KRT18, KRT222, KRT8, KRTCAP2, LAMTOR1, LAPTM4A, LDHC, LEPROTL1, LFNG, LGALS1, LGALS4, LHFPL6, LIAS, LIN37, LIN52, LIPT1, LMO7, LMOD1, LRGUK, LRR1, LRRC27, LRRC40, LRRC45, LRRC49, LRRC57,
LSM1, LSM2, LTO1, LURAP1, LYPLAL1, MAGOH, MAN2B2, MAP4, MAPKAPK3, MAT1A, MC1R, MCM5, MDH2, MED27, MED6, MEF2B, MESD, METTL1, METTL2A, METTL2B, METTL6, MFN1, MINK1, MKNK1, MKRN2,
MNAT1, MOCS1, MOCS2, MPC1, MPV17, MREG, MRFAP1, MRFAP1L1, MRPL1, MRPL2, MRPL23, MRPL40, MRPL44, MRPS7, MRPS9, MRTO4, MT1X, MT2A, MTCH2, MTERF1, MTERF4, MTHFS, MTM1, MYDGF, MYG1,
MYH11, MYH9, MYO1E, NAP1L2, NCBP2, NCBP2L, NDRG2, NDUFAF3, NDUFS8, NECAP1, NECTIN4, NEFM, NEK2, NEK8, NELL2, NES, NFKB1, NGDN, NGFR, NIP7, NLRX1, NME6, NME7, NMUR1, NOL11,
NOL12, NOPCHAP1, NPC2, NR2C2AP, NRBF2, NRDE2, NRM, NSUN3, NSUN6, NUCB1, NUDCD1, NUDT15, NUDT9, NUMB, NUP35, NUPR1, NXF1, OAZ2, OMA1, OPTN, ORC5, OSGEP, OVGP1, OXA1L, OXCT1,
P2RX7, PAF1, PAFAH1B3, PANK3, PARS2, PBDC1, PCBD1, PCDH10, PCID2, PCSK7, PDCD11, PDHA1, PDHB, PDIA3, PES1, PEX2, PHF19, PHLDA2, PIANP, PIGT, PIP5K1A, PLAAT3, PLCXD2, PLEKHO1, PLIN5,
PLP2, PLPP5, PLRG1, PLS3, PMM1, PMPCA, PNPT1, POLR2J, POLR2J2, POLR2J3, POLR2L, POP1, PPIC, PPID, PPL, PPP1R18, PPP1R37, PPP2R1A, PPP2R3C, PRDM14, PRDX6, PREB, PRPF18, PRPF31, PRPF38A,
PRR23A, PRR23B, PRR23C, PRUNE1, PSMA3, PSMA6, PSMB5, PSMB6, PSMC1, PSMC4, PSMC5, PSMC6, PSMD5, PSME1, PSME2, PSMF1, PUS7, PUSL1, PXMP2, RAB11A, RAB13, RAB30, RAB9A, RACK1, RAD1,
RAD51B, RAE1, RAET1E, RAET1G, RAET1L, RANBP2, RANBP3, RAVER1, RBM19, RBM3, RBM7, RCC1, RCHY1, RCL1, RDH11, REEP5, REEP6, RETSAT, RFXANK, RGS3, RHEBL1, RHOA, RIOK2, RIT1, RMDN1,
RNASEH1, RND3, RNF41, RNF43, RPA2, RPL18, RPL28, RPLP2, RPP14, RPP40, RPS10, RPS28, RPUSD4, RRBP1, RRM2, RRP15, RTRAF, S100A10, S100A11, S100A4, SAMD3, SAMM50, SAP30BP, SBDS, SCAMP2,
SCN2B, SCNM1, SCP2, SCPEP1, SEC13, SELENOK, SELENOT, SERHL, SERHL2, SERPINH1, SERTAD3, SF3A1, SF3A3, SF3B4, SGCB, SH3BGRL3, SHROOM4, SIVA1, SKIC2, SLC13A4, SLC22A17, SLC25A17, SLC25A44, SLC25A51, SLC25A52,
SLC28A2, SLC30A6, SLC35B1, SLC38A6, SLC39A1, SLC44A4, SLC50A1, SMIM5, SMTN, SMYD3, SMYD4, SNCG, SNN, SNU13, SNX33, SOX7, SP2, SPAG1, SPATA24, SPC24, SPCS2, SPRING1, SPRR2A, SPRR2B, SPRR2D,
SPRR2E, SPRR2F, SPRR2G, SPRYD7, SPTSSA, SRP54, SSR3, ST13, ST13P4, ST13P5, STEEP1, STPG1, STX12, STXBP3, STXBP4, SUCLG2, SUGT1, SUPT16H, SYDE2, SYPL1, TAC1, TAF11, TAF13, TAGLN, TAGLN2,
TANK, TAX1BP3, TBCE, TCHH, TCP1, TECPR1, TECR, TFPI2, TGDS, THSD4, TIMM9, TIMP1, TIPE3, TLCD4, TM2D1, TM6SF1, TMED10, TMED7, TMED7-TICAM2, TMEM144, TMEM156, TMEM167A, TMEM17, TMEM179B, TMEM186,
TMEM222, TMEM242, TMEM69, TMEM87A, TMSB10, TMX1, TNFAIP8, TOP3A, TOX4, TPM1, TPMT, TRAIP, TRAPPC4, TRAPPC6B, TRIAP1, TRNT1, TROAP, TSGA10, TSLP, TTC9C, TUBA4A, TUBB4B, TUBD1, TUBG1, TUBGCP2,
TUBGCP4, TXNDC9, U2AF1L4, UBE2W, UBLCP1, UCHL3, UFC1, UFD1, UFSP2, ULBP1, ULBP2, ULBP3, UMPS, UQCR10, USE1, UTP11, UTP3, UTP6, VAX1, VPS33A, VRK2, VSNL1, WARS2, WDCP, WDR46,
WDR53, WDR73, WDR83OS, WHR1, WRAP53, WSCD1, XPNPEP3, YIPF5, YLPM1, ZBTB12, ZBTB17, ZBTB48, ZC3H3, ZC3H8, ZC3HC1, ZCCHC12, ZCCHC18, ZDHHC4, ZEB1, ZFP36, ZFYVE19, ZMPSTE24, ZNF169, ZNF18, ZNF250,
ZNF282, ZNF317, ZNF326, ZNF408, ZNF420, ZNF483, ZNF551, ZNF557, ZNF558, ZNF668, ZNF670, ZNG1A, ZNG1B, ZNG1C, ZNG1E, ZNG1F, ZNHIT1, ZP3, ZRANB3, ZSCAN21
